Disease: hepatocellular carcinoma (part 2 of 2)
Species: Rattus norvegicus
Database: Alliance of Genome Resources disease annotations
Description: A liver carcinoma that has material basis in undifferentiated hepatocytes and located in the liver.
Identifier: DOID:684
Synonyms: adult liver cancer; adult liver cancers; HCC; hepatocellular cancer; hepatocellular cancers; hepatocellular carcinomas
Parent terms: is a adenocarcinoma; is a liver carcinoma
Child terms with annotated genes: Ruijs-Aalfs syndrome (1); fibrolamellar carcinoma (4); hepatocellular clear cell carcinoma (5); aflatoxins-related hepatocellular carcinoma (2)
Evidence codes: IAGP association of genotype and phenotype; IDA direct assay; IEA electronic annotation; IEP expression pattern; IGI genetic interaction; IMP mutant phenotype

Associated genes, continued:
- Kif1b: marker via orthology, IEA based on KIF1B (Hsa) | implicated via orthology, IEA based on KIF1B (Hsa)
- Kir3dl1: implicated via orthology, IEA based on KIR3DS1 (Hsa)
- Klf4: marker via orthology, IEA based on KLF4 (Hsa) | implicated via orthology, IEA based on KLF4 (Hsa)
- Klrb1: marker via orthology, IEA based on KLRF1 (Hsa)
- Kmt2b (lysine methyltransferase 2B): implicated via orthology, IEA based on KMT2B (Hsa)
- Kras: implicated, IAGP PMID:8446626 | marker via orthology, IEA based on KRAS (Hsa)
- Krt18 (keratin 18): implicated via orthology, IEA based on Krt18 (Mmu)
- Lect2: marker via orthology, IEA based on LECT2 (Hsa) | implicated via orthology, IEA based on LECT2 (Hsa)
- Lep: implicated via orthology, IEA based on LEP (Hsa) | marker via orthology, IEA based on LEP (Hsa) | marker, IEP PMID:18573568 | implicated, IAGP PMID:28452232
- Lepr: implicated via orthology, IEA based on LEPR (Hsa)
- LOC120103158: implicated via orthology, IEA based on IFNA1 (Hsa), IFNA2 (Hsa)
- LOC120103159: implicated via orthology, IEA based on IFNA1 (Hsa), IFNA2 (Hsa)
- LOC120103160: implicated via orthology, IEA based on IFNA1 (Hsa), IFNA2 (Hsa)
- LOC120103161: implicated via orthology, IEA based on IFNA1 (Hsa), IFNA2 (Hsa)
- LOC120103162: implicated via orthology, IEA based on IFNA1 (Hsa), IFNA2 (Hsa)
- Lpar1: implicated, IDA PMID:19000703
- Lrp1b: implicated via orthology, IEA based on LRP1B (Hsa)
- Lztr1: implicated via orthology, IEA based on LZTR1 (Hsa)
- Map2k2: marker via orthology, IEA based on MAP2K2 (Hsa) | marker, IEP PMID:9397988
- Map2k4: marker via orthology, IEA based on MAP2K4 (Hsa)
- Map3k1: marker via orthology, IEA based on MAP3K1 (Hsa)
- Map4k4: implicated via orthology, IEA based on MAP4K4 (Hsa)
- Mapk1: marker via orthology, IEA based on MAPK1 (Hsa)
- Mapk8: marker via orthology, IEA based on MAPK8 (Hsa)
- Mbl2: implicated via orthology, IEA based on MBL2 (Hsa) | marker via orthology, IEA based on MBL2 (Hsa)
- Mcm7 (minichromosome maintenance complex component 7): marker via orthology, IEA based on MCM7 (Hsa)
- Mcm9: implicated via orthology, IEA based on Mcm9 (Mmu)
- Mdm2: implicated via orthology, IEA based on MDM2 (Hsa)
- Met: marker, IEP PMID:17311762 | marker via orthology, IEA based on MET (Hsa) | implicated via orthology, IEA based on MET (Hsa)
- Mir106b: marker, IEP PMID:28611524; IEP PMID:31406464; IEP PMID:25894380; 1 more | marker via orthology, IEA based on MIR106B (Hsa)
- Mir107: marker via orthology, IEA based on MIR107 (Hsa)
- Mir122: implicated via orthology, IEA based on MIR122 (Hsa) | marker via orthology, IEA based on MIR122 (Hsa)
- Mir125a: marker via orthology, IEA based on MIR125A (Hsa)
- Mir127: marker via orthology, IEA based on MIR127 (Hsa)
- Mir130b: marker via orthology, IEA based on MIR130B (Hsa)
- Mir133a1: marker via orthology, IEA based on MIR133A1 (Hsa) | implicated via orthology, IEA based on MIR133A1 (Hsa)
- Mir133b: marker via orthology, IEA based on MIR133B (Hsa)
- Mir136 (microRNA 136): marker via orthology, IEA based on MIR136 (Hsa)
- Mir139: marker via orthology, IEA based on MIR139 (Hsa)
- Mir145: marker via orthology, IEA based on MIR145 (Hsa) | marker, IEP PMID:30572504
- Mir146a: implicated via orthology, IEA based on MIR146A (Hsa)
- Mir152: marker via orthology, IEA based on MIR152 (Hsa)
- Mir154 (microRNA 154): marker via orthology, IEA based on MIR154 (Hsa)
- Mir155: implicated via orthology, IEA based on MIR155 (Hsa) | marker via orthology, IEA based on MIR155 (Hsa)
- Mir181c: marker, IEP PMID:31114379 | marker via orthology, IEA based on MIR181C (Hsa)
- Mir18a: marker, IEP PMID:29455432; IEP PMID:19027010; IEP PMID:24975878; 2 more | marker via orthology, IEA based on MIR18A (Hsa)
- Mir193a: marker via orthology, IEA based on MIR193A (Hsa)
- Mir196a2: implicated via orthology, IEA based on MIR196A2 (Hsa)
- Mir200b (microRNA 200b): marker via orthology, IEA based on MIR200B (Hsa)
- Mir20a: marker via orthology, IEA based on MIR20A (Hsa)
- Mir21: marker via orthology, IEA based on MIR21 (Hsa)
- Mir212: marker via orthology, IEA based on MIR212 (Hsa) | implicated via orthology, IEA based on MIR212 (Hsa)
- Mir22: marker via orthology, IEA based on MIR22 (Hsa)
- Mir221: marker, IEP PMID:28096271; IEP PMID:31801250 | marker via orthology, IEA based on MIR221 (Hsa) | implicated via orthology, IEA based on MIR221 (Hsa)
- Mir222: marker via orthology, IEA based on MIR222 (Hsa)
- Mir223: marker via orthology, IEA based on MIR223 (Hsa)
- Mir224: marker, IEP PMID:24923856; IEP PMID:27462777; IEP PMID:23922662; 2 more | marker via orthology, IEA based on MIR224 (Hsa)
- Mir23a: marker via orthology, IEA based on MIR23A (Hsa)
- Mir23b: implicated via orthology, IEA based on MIR23B (Hsa)
- Mir25: marker, IEP PMID:24593846; IEP PMID:30191950; IEP PMID:21098710 | marker via orthology, IEA based on MIR25 (Hsa)
- Mir27a (microRNA 27a): implicated via orthology, IEA based on MIR27A (Hsa)
- Mir29a: marker via orthology, IEA based on MIR29A (Hsa)
- Mir31 (microRNA 31): marker via orthology, IEA based on MIR31 (Hsa) | marker, IEP PMID:25797269
- Mir340: marker via orthology, IEA based on MIR340 (Hsa)
- Mir34a: implicated via orthology, IEA based on MIR34A (Hsa)
- Mir411: marker via orthology, IEA based on MIR411 (Hsa)
- Mir494: marker via orthology, IEA based on MIR494 (Hsa)
- Mir93: marker via orthology, IEA based on MIR93 (Hsa) | marker, IEP PMID:28592130
- Mir96: marker via orthology, IEA based on MIR96 (Hsa) | marker, IEP PMID:28892647; IEP PMID:25813403
- Mirlet7c-1: marker via orthology, IEA based on MIRLET7C (Hsa)
- Mme: marker, IEP PMID:8302012
- Mpo: implicated via orthology, IEA based on MPO (Hsa)
- mt-Co1: implicated, IAGP PMID:2548155
- mt-Nd5: marker, IEP PMID:2507335
- Mtdh: implicated via orthology, IEA based on MTDH (Hsa)
- Mthfd2: marker, IEP PMID:3878730
- Mthfr: implicated via orthology, IEA based on MTHFR (Hsa)
- Mtor: marker via orthology, IEA based on MTOR (Hsa)
- Mtrr: implicated via orthology, IEA based on MTRR (Hsa)
- Myc: implicated, IDA PMID:22129741 | marker via orthology, IEA based on MYC (Hsa) | marker, IEP PMID:22076107 | implicated via orthology, IEA based on MYC (Hsa), Myc (Mmu)
- Myd88: marker via orthology, IEA based on MYD88 (Hsa) | implicated via orthology, IEA based on MYD88 (Hsa) | marker, IEP PMID:31068809; IEP PMID:33575076
- Neil3 (nei-like DNA glycosylase 3): marker via orthology, IEA based on NEIL3 (Hsa)
- Nf2: implicated via orthology, IEA based on NF2 (Hsa) | marker via orthology, IEA based on NF2 (Hsa)
- Nfe2l1: implicated via orthology, IEA based on Nfe2l1 (Mmu)
- Nfe2l2: implicated via orthology, IEA based on NFE2L2 (Hsa)
- Nfkb1: implicated via orthology, IEA based on NFKB1 (Hsa) | marker, IEP PMID:25999787
- Nfkbia: implicated via orthology, IEA based on NFKBIA (Hsa)
- Nkx3-1: marker via orthology, IEA based on NKX3-1 (Hsa)
- Nlrc5: marker via orthology, IEA based on NLRC5 (Hsa)
- Nos2 (nitric oxide synthase 2): marker, IEP PMID:25999787
- Nr1h4: implicated via orthology, IEA based on NR1H4 (Hsa), Nr1h4 (Mmu) | marker via orthology, IEA based on NR1H4 (Hsa)
- Nras: implicated via orthology, IEA based on NRAS (Hsa)
- Nrg1: marker via orthology, IEA based on NRG1 (Hsa)
- Nrp1: marker via orthology, IEA based on NRP1 (Hsa)
- Nuf2: marker via orthology, IEA based on NUF2 (Hsa)
- Otc: marker via orthology, IEA based on OTC (Hsa)
- Pafah1b1: marker via orthology, IEA based on PAFAH1B1 (Hsa)
- Pcna: marker, IEP PMID:23219601; IEP PMID:25999787
- Pdcd1: implicated via orthology, IEA based on PDCD1 (Hsa)
- Pdgfc: implicated via orthology, IEA based on PDGFC (Hsa)
- Pdgfrl: implicated via orthology, IEA based on PDGFRL (Hsa)
- Pfas: marker via orthology, IEA based on PFAS (Hsa) | marker, IEP PMID:6722784
- Pfn2: marker via orthology, IEA based on PFN2 (Hsa)
- Phf6: marker via orthology, IEA based on PHF6 (Hsa)
- Pik3ca: implicated via orthology, IEA based on PIK3CA (Hsa) | marker, IEP PMID:25999787
- Pik3cb: marker, IEP PMID:25999787
- Pik3r1: marker, IEP PMID:31801250; IEP PMID:25999787
- Pik3r2: marker, IEP PMID:25999787
- Pik3r3: marker, IEP PMID:25999787
- Pinx1: implicated via orthology, IEA based on PINX1 (Hsa)
- Plau: implicated via orthology, IEA based on Plau (Mmu)
- Plcg1: implicated via orthology, IEA based on PLCG1 (Hsa)
- Plk4: marker via orthology, IEA based on PLK4 (Hsa)
- Plod3: marker via orthology, IEA based on PLOD3 (Hsa)
- Pml: marker via orthology, IEA based on PML (Hsa)
- Pnpla3: implicated via orthology, IEA based on PNPLA3 (Hsa)
- Polg (DNA polymerase gamma, catalytic subunit): implicated via orthology, IEA based on POLG (Hsa) | implicated, IAGP PMID:28457473
- Pon1: marker via orthology, IEA based on PON1 (Hsa)
- Pot1 (protection of telomeres 1): implicated via orthology, IEA based on POT1 (Hsa)
- Pot1b: implicated via orthology, IEA based on POT1 (Hsa)
- Ppara: implicated, IAGP PMID:19119483 | implicated via orthology, IEA based on PPARA (Hsa)
- Pparg: marker via orthology, IEA based on PPARG (Hsa)
- Ppat: marker, IEP PMID:6327016
- Ppp1r9a: marker, IEP PMID:20935162
- Ppp1r9b: marker via orthology, IEA based on PPP1R9B (Hsa)
- Prdm1: marker via orthology, IEA based on PRDM1 (Hsa)
- Prex2: marker via orthology, IEA based on PREX2 (Hsa)
- Prl (prolactin): marker via orthology, IEA based on PRL (Hsa)
- Prl2a1: marker via orthology, IEA based on PRL (Hsa)
- Prl2b1: marker via orthology, IEA based on PRL (Hsa)
- Prl2c1: marker via orthology, IEA based on PRL (Hsa)
- Prl3b1: marker via orthology, IEA based on PRL (Hsa)
- Prl3d4: marker via orthology, IEA based on PRL (Hsa)
- Prl7a1l-ps1: marker via orthology, IEA based on PRL (Hsa)
- Prl7a3 (prolactin family 7, subfamily A, member 3): marker via orthology, IEA based on PRL (Hsa)
- Prl7a4: marker via orthology, IEA based on PRL (Hsa)
- Prl7c1: marker via orthology, IEA based on PRL (Hsa)
- Prl8a5: marker via orthology, IEA based on PRL (Hsa)
- Prl8a7: marker via orthology, IEA based on PRL (Hsa)
- Ptch1: marker via orthology, IEA based on PTCH1 (Hsa)
- Pten: marker, IEP PMID:31801250 | implicated via orthology, IEA based on Pten (Mmu) | marker via orthology, IEA based on PTEN (Hsa)
- Ptgs2: marker, IEP PMID:18373278; IEP PMID:25999787 | implicated via orthology, IEA based on PTGS2 (Hsa) | marker via orthology, IEA based on PTGS2 (Hsa)
- Ptk2: implicated, IMP PMID:17203219
- Ptpn13: implicated via orthology, IEA based on PTPN13 (Hsa)
- Rac1: marker via orthology, IEA based on RAC1 (Hsa)
- Rad21: implicated via orthology, IEA based on RAD21 (Hsa) | marker via orthology, IEA based on RAD21 (Hsa)
- Rad52: marker via orthology, IEA based on RAD52 (Hsa) | implicated via orthology, IEA based on RAD52 (Hsa)
- Rb1: marker, IEP PMID:33841550
- Rbm10: marker via orthology, IEA based on RBM10 (Hsa)
- Recql: implicated via orthology, IEA based on RECQL (Hsa) | marker via orthology, IEA based on RECQL (Hsa)
- Reg3a: marker via orthology, IEA based on REG3A (Hsa)
- Reg3b: marker via orthology, IEA based on REG3A (Hsa)
- Rgn: marker, IEP PMID:21683810
- Rictor: marker via orthology, IEA based on RICTOR (Hsa)
- Rit1: implicated via orthology, IEA based on RIT1 (Hsa)
- Rnf43: implicated via orthology, IEA based on RNF43 (Hsa)
- Rnf6: marker via orthology, IEA based on RNF6 (Hsa)
- RT1-B: implicated via orthology, IEA based on HLA-DQB1 (Hsa)
- RT1-Ba: implicated via orthology, IEA based on HLA-DQA1 (Hsa)
- RT1-Bb: implicated via orthology, IEA based on HLA-DQB1 (Hsa)
- RT1-Ha: implicated via orthology, IEA based on HLA-DPA1 (Hsa)
- Runx1: marker via orthology, IEA based on RUNX1 (Hsa)
- Runx3: marker via orthology, IEA based on RUNX3 (Hsa)
- Ryr3: implicated via orthology, IEA based on RYR3 (Hsa)
- S100a9: marker via orthology, IEA based on S100A9 (Hsa)
- Sardh (sarcosine dehydrogenase): marker via orthology, IEA based on SARDH (Hsa)
- Sart1: implicated via orthology, IEA based on Sart1 (Mmu)
- Sav1: implicated via orthology, IEA based on Sav1 (Mmu)
- Serpinb5: marker via orthology, IEA based on SERPINB5 (Hsa)
- Serpinf1: marker via orthology, IEA based on SERPINF1 (Hsa)
- Sf3b1: implicated via orthology, IEA based on SF3B1 (Hsa) | marker via orthology, IEA based on SF3B1 (Hsa)
- Sf3b4 (splicing factor 3B subunit 4): marker via orthology, IEA based on SF3B4 (Hsa) | marker, IEP PMID:29059470
- Shc1: marker, IEP PMID:15375560
- Six1: marker via orthology, IEA based on SIX1 (Hsa)
- Skp2: marker, IEP PMID:19533683
- Slc38a1: marker via orthology, IEA based on SLC38A1 (Hsa) | implicated via orthology, IEA based on SLC38A1 (Hsa)
- Slc7a5: marker via orthology, IEA based on SLC7A5 (Hsa) | implicated via orthology, IEA based on SLC7A5 (Hsa) | marker, IEP PMID:7532544
- Slco1b2: marker via orthology, IEA based on SLCO1B3 (Hsa)
- Smad2: implicated, IDA PMID:18971187
- Smad4: marker via orthology, IEA based on SMAD4 (Hsa) | marker, IEP PMID:18971187
- Smad7: marker via orthology, IEA based on SMAD7 (Hsa)
- Smarca4 (SWI/SNF related BAF chromatin remodeling complex subunit ATPase 4): implicated via orthology, IEA based on SMARCA4 (Hsa)
- Smarcb1 (SWI/SNF related BAF chromatin remodeling complex subunit B1): marker via orthology, IEA based on SMARCB1 (Hsa)
- Smarcc1: marker via orthology, IEA based on SMARCC1 (Hsa)
- Smc3: implicated via orthology, IEA based on SMC3 (Hsa)
- Smg9: marker via orthology, IEA based on SMG9 (Hsa)
- Smo: implicated via orthology, IEA based on SMO (Hsa)
- Snd1: implicated via orthology, IEA based on SND1 (Hsa)
- Snrpe: implicated via orthology, IEA based on SNRPE (Hsa)
- Snrpel1: implicated via orthology, IEA based on SNRPE (Hsa)
- Snrpepl2: implicated via orthology, IEA based on SNRPE (Hsa)
- Snw1: marker via orthology, IEA based on SNW1 (Hsa)
- Soat2: implicated via orthology, IEA based on SOAT2 (Hsa)
- Socs1: marker, IEP PMID:18843197 | implicated via orthology, IEA based on SOCS1 (Hsa)
- Sod2: implicated via orthology, IEA based on SOD2 (Hsa) | marker via orthology, IEA based on SOD2 (Hsa)
- Sox30: implicated via orthology, IEA based on SOX30 (Hsa) | marker via orthology, IEA based on SOX30 (Hsa)
- Spag9: implicated via orthology, IEA based on SPAG9 (Hsa)
- Spock1: implicated via orthology, IEA based on SPOCK1 (Hsa)
- Spop: implicated via orthology, IEA based on SPOP (Hsa)
- Spp1: marker via orthology, IEA based on SPP1 (Hsa) | implicated via orthology, IEA based on SPP1 (Hsa)
- Src: marker, IEP PMID:9581679 | marker via orthology, IEA based on SRC (Hsa)
- Srf: implicated, IDA PMID:9570363
- Srsf1: marker, IEP PMID:23633480
- Srsf2: implicated via orthology, IEA based on SRSF2 (Hsa) | marker via orthology, IEA based on SRSF2 (Hsa)
- Stat4: implicated via orthology, IEA based on STAT4 (Hsa)
- Stat5b: marker via orthology, IEA based on STAT5B (Hsa)
- Stc2: marker via orthology, IEA based on STC2 (Hsa)
- Stim1: marker via orthology, IEA based on STIM1 (Hsa)
- Stmn1: marker via orthology, IEA based on STMN1 (Hsa)
- Tbx3 (T-box transcription factor 3): marker via orthology, IEA based on TBX3 (Hsa)
- Tek: marker, IEP PMID:16951510
- Tep1: implicated via orthology, IEA based on TEP1 (Hsa)
- Tert: implicated via orthology, IEA based on TERT (Hsa) | marker, IEP PMID:20353272
- Tet1: marker via orthology, IEA based on TET1 (Hsa)
- Tet2: implicated via orthology, IEA based on TET2 (Hsa) | marker via orthology, IEA based on TET2 (Hsa)
- Tfrc: marker, IEP PMID:16953838
- Tgfa: marker, IEP PMID:9060843
- Tgfbr2: marker, IEP PMID:14585397
- Timd2: marker via orthology, IEA based on HAVCR1 (Hsa)
- Tlr2: implicated via orthology, IEA based on TLR2 (Hsa)
- Tlr3: marker via orthology, IEA based on TLR3 (Hsa)
- Tlr4: implicated via orthology, IEA based on TLR4 (Hsa) | marker via orthology, IEA based on TLR4 (Hsa)
- Tlr9: marker via orthology, IEA based on TLR9 (Hsa)
- Tnf: implicated via orthology, IEA based on TNF (Hsa)
- Tnfaip3 (TNF alpha induced protein 3): marker via orthology, IEA based on TNFAIP3 (Hsa)
- Tp53: marker, IEP PMID:29429512; IEP PMID:33841550 | implicated via orthology, IEA based on TP53 (Hsa), tp53 (Dre)
- Tp73: marker via orthology, IEA based on TP73 (Hsa)
- Traf7: implicated via orthology, IEA based on TRAF7 (Hsa)
- Tsc2: marker, IEP PMID:24119083 | marker via orthology, IEA based on TSC2 (Hsa)
- Tspy1: marker via orthology, IEA based on TSPY1 (Hsa)
- Ttk (Ttk protein kinase): marker via orthology, IEA based on TTK (Hsa)
- Ttr: marker via orthology, IEA based on TTR (Hsa) | marker, IEP PMID:28876464
- Txnip: implicated via orthology, IEA based on Txnip (Mmu)
- Tyms: implicated via orthology, IEA based on TYMS (Hsa)
- Uaca: implicated via orthology, IEA based on Uaca (Mmu)
- Uri1: implicated via orthology, IEA based on URI1 (Hsa)
- Vav1 (vav guanine nucleotide exchange factor 1): marker, IEP PMID:2064726
- Vdr: implicated via orthology, IEA based on VDR (Hsa)
- Vegfa: implicated via orthology, IEA based on VEGFA (Hsa) | marker, IEP PMID:25999787 | marker via orthology, IEA based on VEGFA (Hsa)
- Vegfc: marker via orthology, IEA based on VEGFC (Hsa)
- Vhl: marker via orthology, IEA based on VHL (Hsa)
- Wnt2: implicated via orthology, IEA based on WNT2 (Hsa)
- Wrap53 (WD repeat containing, antisense to TP53): marker via orthology, IEA based on WRAP53 (Hsa)
- Xdh: marker, IEP PMID:179860
- Xpo1: implicated, IDA PMID:27013579 | marker via orthology, IEA based on XPO1 (Hsa)
- Xpo5: implicated via orthology, IEA based on XPO5 (Hsa)
- Xrcc1: implicated via orthology, IEA based on XRCC1 (Hsa)
- Ywhaz: marker via orthology, IEA based on YWHAZ (Hsa)
- Zfhx3: implicated via orthology, IEA based on ZFHX3 (Hsa) | marker via orthology, IEA based on ZFHX3 (Hsa)

Further genes annotated to more specific terms (4):
Ephx1, Idh1, Prkaca, Sprtn
